# Shu complex

Organism: Caenorhabditis elegans
Source: Gene Ontology annotations
Aspect: cellular component
Evidence codes: IBA biological aspect of ancestor

A protein complex involved in error-free DNA post-replication repair (PRR). In Saccharomyces cerevisiae the complex contains Csm2p, Psy3p, Shu1p, and Shu2p.

Genes annotated directly (1):
- sws-1 (SWIM-type domain-containing protein): part of, IBA

Identifier: GO:0097196
Parent terms: is a protein-containing complex
